Life stage: 150 min post first-cleavage Ce
Species: Caenorhabditis elegans
Database: WormBase development annotations
Description: The time period encompassing the 150th minute post first cleavage at 20 Centigrade with respect to Sulston's lineage tree.
Identifier: WBls:0000261
Parent terms: is a occurrent; is a C. elegans life stage occurring during gastrulation; part of gastrulating embryo Ce

Genes expressed at this stage: WBPaper00040986 (88):
pgp-2 lin-26 F16B12.6 nhr-69 ceh-6 end-3 hlh-1 alr-1 egl-5 cdc-5L tbx-8 nhr-2 eef-1A.1 med-2 tbx-11 pha-4 ceh-36 tbx-35 hmg-11 tbx-38 sup-37 tbx-37 nfyb-1 nhr-57 cwn-1
lin-1 egl-27 ceh-21 mep-1 hsp-3 die-1 sma-9 swsn-7 mir-57 elt-1 C25D7.10 ref-2 elt-6 skr-8 sdc-2 sdz-28 aptf-4 R144.3 F21D5.9 elt-7 gadr-1 ZK185.1 hnd-1 pbrm-1 cnd-1
his-72 isw-1 ceh-43 nob-1 cep-1 pal-1 sea-1 lin-11 C50F7.5 tps-2 dve-1 sdz-38 myrf-2 lin-39 hmg-1.2 dsl-1 eor-1 fkh-4 hlh-3 hlh-26 ceh-27 T22C8.3 F38C2.7 mml-1 dpl-1
lin-13 glp-1 pes-1 nhr-25 tlp-1 ref-1 unc-130 moe-3 lsy-27 ceh-32 B0310.2 attf-2 lir-2
